GO term: tRNA C3-cytosine methylation
Species: Candida parapsilosis CDC317
Database: Gene Ontology annotations
Description: The process whereby a cytosine in a tRNA is methylated at position 3 of the cytosine.
Identifier: GO:0106217
Parent terms: is a tRNA methylation
Aspect: biological process
Evidence codes: IEA electronic annotation

Genes annotated directly (1):
- ABP140 (Abp140p): acts upstream of or within, IEA
